# PMC4162954-12864 2014 6430 MOESM3 ESM.xlsx-NTera-2-Genes Deregulated In NTera-2 Cells After SOX2 Knock-Down FDR-corrected P-value 0 05

Organism: Homo sapiens
Source: Enrichr library Rummagene signatures
Set type: gene sets mined from supplementary tables of open-access papers
Resource: https://rummagene.com/

Labelled down (130):
ADM AHNAK AK4 AK4P3 ALPK2 ANGPT1 AP1S2 APLNR ATP1B2 ATP2B4 BHLHE41 BMP2 BOC CA11 CADM2 CALB1 CCDC141 CCDC172 CDA CDH1 CDH6 CER1 CFAP95 CFC1 CFC1B
CITED2 CNMD DISP1 DKK1 DNAJC15 DPPA3 DSCAM DUSP6 DYNAP EDIL3 ENTREP1 EOMES EPHB3 ETV4 EYA1 FABP3 FEZ1 FOXO4 FSHR FST GABRA3 GAD1 GMPR GPR141 GPR160
GPRIN3 GREM1 GRHL3 GRPR HAND1 HHLA1 IQSEC2 KITLG LEF1 LGI1 LGR5 LHFPL4 LRAT LRRN1 LRRTM1 MAS1 MBNL3 MFAP4 MID1 MIXL1 NANOG NANOGP1 NANOGP8 NFATC2 NFE2L3
NR5A2 NRP1 NTF3 NTS OR52A5 PAMR1 PDE1B PHC1 PIPOX PKDCC PLAAT3 PLXNA2 PNMA2 POSTN PPP1R17 PRDM14 PRTG PRUNE2 RGS5 RHCE RHD RXRG SAMD3 SAMHD1 SELENOP
SEMA3C SEMA6D SEMG1 SEMG2 SESN3 SFRP2 SHC3 SHISA3 SLC22A3 SLCO5A1 SLIT2 SNAI2 SPARCL1 SPRY1 ST6GAL2 SVEP1 TCP11L2 TFPI2 TIMP4 TLR4 TMEM266 TRIB2 TTC39C USP18 USP41P
VAMP8 VSNL1 WLS YPEL2 ZNF483

Study: PMC4162954
